# Endothelial progenitor cell, Lung

Organism: Mus musculus
Source: CellMarker 2.0
Tissue: Lung
Condition: normal

Marker genes (8):
- Cd200 (CD200 molecule): experiment (PMID 33705684)
- Cd34 (CD34 antigen): review (PMID 30427276)
- cKit: experiment (PMID 33705684)
- Eng (endoglin): reported as CD105; experiment (PMID 33705684)
- Kdr (kinase insert domain protein receptor): review (PMID 30427276)
- Kit (Kit proto-oncogene receptor tyrosine kinase): experiment (PMID 33692365)
- Mcam (melanoma cell adhesion molecule): reported as CD146; experiment (PMID 33705684)
- Tek (TEK receptor tyrosine kinase): experiment (PMID 33705684)

Cell Ontology: CL:0002619
Papers: Building and Regenerating the Lung Cell by Cell. Physiological reviews 2019 (PMID 30427276) | Single cell transcriptomic analysis of murine lung development on hyperoxia-induced damage. Nature communications 2021 (PMID 33692365) | Generation of Pulmonary Endothelial Progenitor Cells for Cell-based Therapy Using Interspecies Mouse-Rat Chimeras. American journal of respiratory and critical care medicine 2021 (PMID 33705684)
